# Enterovirus C109 2A

Organism: Homo sapiens
Source: Enrichr library Virus-Host PPI P-HIPSTer 2020
Set type: human proteins that interact, or are predicted to interact, with a virus or viral protein
Resource: http://phipster.org/

Genes (16):
ARHGEF4 ATM BAG3 GRB2 NPM1 SFN SRC STAT1 STAT3 SUMO2 YWHAB YWHAE YWHAG YWHAH YWHAQ YWHAZ
